Compounds and their targets, Probes & Drugs
Organism: Homo sapiens
Each line gives the genes, then the name.

BTK (covalent) -> PD137373
BTK (covalent) -> PD137377
BTK (covalent) -> PD137379
BTK (covalent) -> PD137733
BTK (covalent) -> PD138702
BTK (covalent) -> PD138705
BTK (covalent) -> PD138707
BTK (covalent) -> PD138709
BTK (covalent) -> PD138711
BTK (covalent) -> PD138713
BTK (covalent) -> PD138717
BTK (covalent) -> PD138718
BTK (covalent) -> PD138719
BTK (covalent) -> PD138721
BTK (covalent) -> PD138722
BTK (covalent) -> PD138723
BTK (covalent) -> PD138724
BTK (covalent) -> PD138725
BTK (covalent) -> PD138726
BTK (covalent) -> PD138727
BTK (covalent) -> PD138729
BTK (covalent) -> PD138730
BTK (covalent) -> PD138732
BTK (covalent) -> PD138734
BTK (covalent) -> PD169910
BTK (covalent) -> PD169937
BTK (covalent) -> PD169943
BTK (covalent) -> PD169944
BTK (covalent) -> PD169945
BTK (covalent) -> PD169946
BTK (covalent) -> PD169947
BTK (covalent) -> PD169948
BTK (covalent) -> PD169949
BTK (covalent) -> PD169950
BTK (covalent) -> PD169951
BTK (covalent) -> PD169952
BTK (covalent) -> PD169953
BTK (covalent) -> PD169954
BTK (covalent) -> PD169955
BTK (covalent) -> PD169956
